HOXB4 human tf ARCHS4 coexpression
Homo sapiens, Enrichr library ARCHS4 TFs Coexp

Set type: genes whose expression correlates most with the named gene across public RNA-seq samples
Resource: http://amp.pharm.mssm.edu/archs4

Genes (299):
HNRNPUL1, AC113404.1, NSUN5P2, RIN1, IPO5, C15orf61, COPA, AC005363.9, HCFC1, RP11-555K2.2, RP5-1132H15.3, AC067940.1, FAM193B, ATP5F1AP2, AC005281.1, SLC25A24P1, CHCHD5, ICAM5, KLHL17, ADIPOR2, PHRF1, KHSRP, CD160, AGAP9, PRRC2A,
SSX1, BCL7B, NBPF6, SLC22A31, CLK2, SEPHS2, TIPE1, HOXB6, PAGE1, RP11-624J6.2, RP11-465N4.2, RP1-308E4.1, TBX19, INO80E, RBFA, AC104131.1, PKLR, GPHRA, PKD1P6, SF3A2, MTA2, PKN3, LILRB5, ANKRD62P1, SEPTIN12,
PPM1F, DDX54, SNX18P1Y, CBX6, B4GALT3, RABGGTB, AKT2, ZNF595, RPL23AP47, BAHCC1, MAGEA9B, HOXB9, RPS7P10, AC091493.1, ADAMTSL4, CREBRF, CUL7, ANP32B, DDX11, MDN1, RHOXF2, SERBP1P3, AK7, ATXN7, INPPL1,
MRPL51, RPSAP6, AC138517.4, KMT2B, SPN, SPIN2A, RPSAP41, NBPF4, DOCK10, PTBP1, HSF4, LHFPL5, C1orf21, PTPN7, MED15, OR7A17, MAU2, SPIN2B, RP11-1084A12.1, RPS6KB2, SMG1P7, CTCFL, FAM178B, KLK8, KLLN,
RP11-1212A22.1, ABCB10P4, MAGEB1, RTKN, CRYBG1, TMPRSS11BNL, CDC45, PROCR, GS1-600G8.4, RP11-795F19.5, SUPT6H, MRPS15, H1-12P, ANKRD20A2P, MAPKAP1, UBBP4, CEP192, PPIL2, TRBV19, CFAP299, GAGE2A, XRCC3, FAM86MP, SSH1, CPNE7,
HOXB8, PTGER4, ZNF512B, AC005077.8, TBC1D7, RPL23AP42, FN3K, AK2, RGS3, RP11-212P7.1, RP11-448G4.2, PCBP2, OR51B5, AC068522.4, ATAD3A, RP11-804M7.1, WASH3P, RP11-478B9.2, MTCO1P25, RXRB, HMGXB3, RP11-15G8.1, ARHGEF15, SOD1P3, IRAK1,
SIRAL2, INTS11, GAGE1, NDUFS7, TOP3B, DOCK6, LCN12, RBM26, ALYREF, RP11-122L4.2, ADAMTS14, GTPBP2, POM121, XKR3, ANP32A, ZNF20, CPED1, RP11-983G14.3, AC006386.1, WDR13, CCDC85B, RECQL4, EEF1B2, TPTEP1, SRCAP,
MEIOB, STK38, KDM5C, DGCR8, ZNF598, VWDE, HBZ, MDC1, CT45A10, ALDH1A2, HNRNPL, CTD-2410N18.1, IL40, NEMP2, KRT18P5, ERF, UBR4, PHF19, ZNF23, UBAC1, RPL7P39, OR51B4, EIF3J, NOC2L, ABL1,
DSCR4, RP11-755J8.1, RAB40B, SUPT5H, CCDC198, NEK9, KCNH2, NUP214, RPL5P9, SYMPK, MAN1B1, HOXB2, ANKRD35, TRIOBP, PI4KAP2, RANBP1, CDK8, RPL23AP95, KMT5A, WDR90, TUBA4A, BIN2, SRP19, CRCP, GAGE2E,
PRELID1, TDH, WDR81, USP20, HOXC6, HBE1, TADA3, DEFB109A, MAZ, PABPN1, SND1, SHISA5, MROH6, HOXB3, SAGE1, CTD-3148I10.9, WASH5P, CIZ1, GIGYF1, CCT6A2P, GATA1, BX004987.1, STK17A, GABRE, ATXN2L,
RAD9A, EXOC4, L3MBTL2, BCOR, MTND3P22, RPSAP7, SNHG32, CCL14, RASSF7, RP3-455H14.1, VARS1, XPO6P1, RELA, S1PR5, GTSF1, XXBAC-BPG32J3.22, UBAP2L, PIM1, LY6G5C, SEC14L4, HOXB5, SELENOP, AC012005.1, FAR2P4, URI1,
PRAME, SLC25A5P1, CTD-3035D6.1, DAZAP1, SNAP29, DNAAF6, IRF2BPL, MAN2A2, BOP1, LDB1, GPAA1, CT55, U2AF2, PWP2, UBN1, HIRA, STAT5A, NMU, RNY4P13, SIGMAR1, TRAP1, RP11-430H12.2, AC073465.3, CHST5
